Brugada syndrome 2
Homo sapiens, GenCC gene-disease validity submissions

Identifier: MONDO:0012728

Genes (1):
- GPD1L (glycerol-3-phosphate dehydrogenase 1 like): limited (unknown, Genomics England PanelApp); limited (autosomal dominant, Labcorp Genetics (formerly Invitae)) PMID:17967976 PMID:17967977
